GO term: acidic amino acid transmembrane transporter activity
Species: Canis lupus familiaris
Database: Gene Ontology annotations
Description: Enables the transfer of acidic amino acids from one side of a membrane to the other. Acidic amino acids have side chains with a negative charge at pH 7.3.
Identifier: GO:0015172
Parent terms: is a amino acid transmembrane transporter activity
Child terms with annotated genes: L-glutamate transmembrane transporter activity (16); L-aspartate transmembrane transporter activity (10)
Aspect: molecular function
Evidence codes: IEA electronic annotation

Genes annotated directly (1):
- SLC25A12 (solute carrier family 25 member 12): enables, IEA

Further genes annotated to more specific terms (16):
A0A8I3NC10, SLC17A6, SLC17A7, SLC17A8, SLC1A1, SLC1A2, SLC1A3, SLC1A4, SLC1A5, SLC1A6, SLC1A7, SLC25A13, SLC25A18, SLC25A22, SLC38A6, UCP2
